# GOBP_CELLULAR_RESPONSE_TO_CORTICOSTEROID_STIMULUS

Organism: Homo sapiens
Source: MSigDB 2026.2.Hs, GO biological process

cellular response to corticosteroid stimulus

Members (59):
AIFM1, AKR1C3, ANXA1, AQP1, ASS1, ATP5F1A, AXIN2, BCL2L11, CASP9, CFLAR, EDN1, ERRFI1, FAM107A, FECH, FLT3, FOXO3, GPER1, GSK3A, GSK3B, GSTP1, HCN2, HMGCS2, HNRNPU, ISL1, KLF9,
MT-ND3, NEUROD1, NR3C1, PCK1, PCK2, REST, SCNN1A, SCNN1B, SCNN1D, SCNN1G, SERPINF1, SRD5A1, SSTR2, SSTR4, SSTR5, STC1, TBX2, TFAP4, TGFB1, UBE2L3, UGT1A1, UGT1A10, UGT1A3, UGT1A4, UGT1A5,
UGT1A6, UGT1A7, UGT1A8, UGT1A9, USP8, ZFP36, ZFP36L1, ZFP36L2, ZNF764

Exact source: GO:0071384
